Gene set: fractures, bone
Species: Homo sapiens
Database: Harmonizome dataset GAD Gene-Disease Associations
Description: Breaks in bones. (Experimental Factor Ontology, EFO_0003931)
Set type: disease
Association: gene-disease associations curated from genetic association studies
Measurement: genetic association by data aggregation from genome-wide association and other genetic association studies

Genes (28):
ARHGAP1, BGLAP, CER1, COL1A1, COL1A2, COMT, CRHR1, CTNNB1, CYP19A1, DCDC1, ESR1, F2, FOXL1, HDAC5, LRP4, LRP5, MEF2C, MEPE, SOX6, SP7, SPTBN1, STARD3NL, TNFRSF11A, TNFRSF11B, TNFSF11,
VDR, WLS, ZBTB40
